Disease: Stickler Syndrome, Type V
Species: Rattus norvegicus
Database: Rat Genome Database disease ontology annotations
Identifier: DOID:9002691
Synonyms: Oculoskeletal dysplasia 2; Stickler Syndrome, Type 5; STL5
Parent terms: is a Stickler syndrome
Evidence codes: ISO sequence orthology

Genes annotated directly (1):
- Col9a2 (collagen type IX alpha 2 chain): ISO from OMIM; ISO from ClinVar PMID:10364514
